DisGeNET Gene-Disease Associations
Organism: Homo sapiens
Source: Harmonizome
Gene-disease associations sourced from curated repositories, GWAS catalogues, animal models and the scientific literature

## Varioliform Gastritis
Genes: PEBP1, TXNDC5

## Cicatricial Ectropion
Genes: ABCA1, ABCA12

## Mucinous Endometrial Carcinoma
Genes: BRAF

## Nodding Syndrome
Genes: LMOD1

## Learning Problems
Genes: FKBP5, NF1, SLC6A8

## Mediastinal Leiomyosarcoma
Genes: SMUG1

## Ulnar Metaphyseal Irregularity
Genes: COMP

## Refractory B Acute Lymphoblastic Leukemia
Genes: CD22

## Atrophy Of Kidney
Genes: ACTN4, C12orf57, GDF11, GLIS2, RAPGEF5, TGM2

## Proliferating Brenner Tumor
Genes: CDKN2A, KRAS, PIK3CA

## Constant Exotropia
Genes: PHOX2B

## Eunuchoidism, Familial Hypogonadotropic
Genes: GNRH1

## Rh Deficiency Syndrome
OMIM mapping confirmed by DO. [SN]. (Human Disease Ontology, DOID_0050641)
Genes: RHAG, RHCE, RHD

## Radial Club Hand
Wrist is bent inward toward the thumb because of a congenital defect associated with shortening or absence of the radius. (Human Phenotype Ontology, HP_0004059)
Genes: GLI3, SALL4, SAMD9

## Alcoholic Brain Damage
Genes: TKT

## Cutaneous T-Cell Lymphoma
Genes: IL2, IL2RA, ISG20

## Grade 3 Invasive Breast Carcinoma
Genes: MMP1, MMP14, MMP3

## Hypersensitivity
An inflammatory response to an exogenous environmental antigen or an endogenous antigen initiated by the adaptive immune system. (Gene Ontology, GO_0002524)
Genes: C3, CD22, CD72, FCGR2A

## Orbital Pseudotumor
Genes: CDK1, KNTC1, KRT20, MME, MS4A1, POLD1

## Weyers Acrofacial Dysostosis
Genes: CRMP1, EVC, EVC2, TSC1

## Pancreatic Infection
Genes: BTBD8, TLR4

## X-Linked Inherited Disorder
Genes: AVP, AVPR2, OTC

## Sleep Disorders, Extrinsic
Genes: RAI1

## Keratinopathic Ichthyosis
Genes: KRT10

## Infected Hand
Genes: CCL2, TLR3

## T-Cell Lymphocytosis
Genes: B3GAT1

## Renal Artery Disease
Genes: ACE

## Short 3Rd Finger
Hypoplastic/small 3rd (middle) finger. (Human Phenotype Ontology, HP_0009461)
Genes: GDF5

## Opiate Withdrawal Syndrome
Genes: PPP1R1B

## Hepatitis Immune
Genes: GSTT1, HAMP, HCAR1, HPGDS

